# thrombosis; venous thrombosis

Organism: Homo sapiens
Source: Harmonizome dataset GAD Gene-Disease Associations
Set type: disease
Association: gene-disease associations curated from genetic association studies
Measurement: genetic association by data aggregation from genome-wide association and other genetic association studies

disease cluster belonging to disease group cardiovascular (Genetic Association Database)

Genes (7):
F5 SELPLG F2 SELL SELP MTHFR SELE
